Organism: Homo sapiens
Source: Human Phenotype Ontology gene annotations

Genes with this phenotype in their diseases (25):
- SMC3 (structural maintenance of chromosomes 3): Cornelia de Lange syndrome 3 (OMIM:610759, 4/12)
- FEM1B (fem-1 homolog B): neurodevelopmental disorder with behavioral, ear, and skeletal abnormalities (OMIM:621263, 1/5)
- CTLA4 (cytotoxic T-lymphocyte associated protein 4): Granulomatosis with polyangiitis (ORPHA:900, frequent)
- HLA-DPB1 (major histocompatibility complex, class II, DP beta 1): Granulomatosis with polyangiitis (ORPHA:900, frequent)
- TP63 (tumor protein p63): ADULT syndrome (ORPHA:978, very frequent); ADULT syndrome (OMIM:103285)
- CREBBP (CREB binding lysine acetyltransferase): Rubinstein-Taybi syndrome due to CREBBP mutations (OMIM:180849, 1/1); Rubinstein-Taybi syndrome due to CREBBP mutations (ORPHA:353277, occasional)
- HLA-DPA1 (major histocompatibility complex, class II, DP alpha 1): Granulomatosis with polyangiitis (ORPHA:900, frequent)
- TFAP2A (transcription factor AP-2 alpha): branchiooculofacial syndrome (OMIM:113620); Branchio-oculo-facial syndrome (ORPHA:1297, frequent)
- TAF1 (TATA-box binding protein associated factor 1): intellectual developmental disorder, X-linked, syndromic 33 (OMIM:300966, 1/8)
- EP300 (EP300 lysine acetyltransferase): Rubinstein-Taybi syndrome due to CREBBP mutations (OMIM:180849, 1/1); Rubinstein-Taybi syndrome due to EP300 haploinsufficiency (ORPHA:353284, occasional)
- CACHD1 (cache domain containing 1): Davis-Wells syndrome (OMIM:621566, 1/4)
- PTPN22 (protein tyrosine phosphatase non-receptor type 22): Granulomatosis with polyangiitis (ORPHA:900, frequent)
- KMT2D (lysine methyltransferase 2D): Kabuki syndrome 1 (OMIM:147920, 1/1)
- PRR12 (proline rich 12): neuroocular syndrome 1 (OMIM:619539, 1/3)
- HMX1 (H6 family homeobox 1): oculoauricular syndrome (OMIM:612109, 1/2)
- SOX6 (SRY-box transcription factor 6): Tolchin-Le Caignec syndrome (OMIM:618971, 1/19)
- PRTN3 (proteinase 3): Granulomatosis with polyangiitis (ORPHA:900, frequent)
- FGFR2 (fibroblast growth factor receptor 2): LADD syndrome 1 (OMIM:149730)
- TGDS (TDP-glucose 4,6-dehydratase): Catel-Manzke syndrome (OMIM:616145, 1/5)
- KDM6A (lysine demethylase 6A): Kabuki syndrome 1 (OMIM:147920, 1/1)
- FREM1 (FRAS1 related extracellular matrix 1): Oculotrichoanal syndrome (ORPHA:2717, frequent); oculotrichoanal syndrome (OMIM:248450)
- NOP10 (NOP10 ribonucleoprotein): dyskeratosis congenita, autosomal recessive 1 (OMIM:224230)
- USB1 (U6 snRNA biogenesis phosphodiesterase 1): poikiloderma with neutropenia (OMIM:604173, 3/3)
- NHP2 (NHP2 ribonucleoprotein): dyskeratosis congenita, autosomal recessive 1 (OMIM:224230)
- MEGF8 (multiple EGF like domains 8): MEGF8-related Carpenter syndrome (OMIM:614976, 1/5)

Further genes annotated to more specific terms (21):
- CD151 (CD151 molecule (Raph blood group))
- EYA1 (EYA transcriptional coactivator and phosphatase 1)
- FGFR3 (fibroblast growth factor receptor 3)
- IGSF3 (immunoglobulin superfamily member 3)
- KAT6A (lysine acetyltransferase 6A)
- KNSTRN (kinetochore localized astrin (SPAG5) binding protein)
- MED12 (mediator complex subunit 12)
- NIPBL (NIPBL cohesin loading factor)
- PAX1 (paired box 1)
- PIK3CD (phosphatidylinositol-4,5-bisphosphate 3-kinase catalytic subunit delta)
- PPP1CB (protein phosphatase 1 catalytic subunit beta)
- PTDSS1 (phosphatidylserine synthase 1)
- SF3B4 (splicing factor 3b subunit 4)
- SIX1 (SIX homeobox 1)
- SMC5 (structural maintenance of chromosomes 5)
- SMCHD1 (structural maintenance of chromosomes flexible hinge domain containing 1)
- SPRED2 (sprouty related EVH1 domain containing 2)
- TCOF1 (treacle ribosome biogenesis factor 1)
- TET3 (tet methylcytosine dioxygenase 3)
- TWIST1 (twist family bHLH transcription factor 1)
- YY1 (YY1 transcription factor)

Phenotype: Nasolacrimal duct obstruction
Blockage of the lacrimal duct.
Identifier: HP:0000579
Synonyms: Blocked tear duct; Lacrimal duct obstruction
Parent terms: is a Abnormal lacrimal duct morphology
Child terms with annotated genes: Lacrimal duct stenosis (20); Dacryocystocele (3)
